Curated Gene Ontology annotations of one organism
Evidence codes: EXP inferred from experiment; IDA direct assay; IMP mutant phenotype; IPI physical interaction; ISS sequence or structural similarity

L-tryptophan catabolic process (biological process, GO:0006569)
- kynB (Kynurenine formamidase): involved in, ISS

glycerol metabolic process (biological process, GO:0006071)
- glpK (Glycerol kinase): involved in, ISS

positive regulation of Arp2/3 complex-mediated actin nucleation (biological process, GO:2000601)
- bimA (Autotransporter BimA): involved in, IMP PMID:20693329

cell outer membrane (cellular component, GO:0009279)
- bimA: located in, EXP PMID:25293534

cell surface (cellular component, GO:0009986)
- bimA: located in, EXP PMID:25293534

cytoplasm (cellular component, GO:0005737)
- bimC (Inactive autotransporter heptosyltransferase BimC): located in, EXP PMID:25293534

extracellular region (cellular component, GO:0005576)
- CapA (Capistruin): located in, ISS

plasma membrane (cellular component, GO:0005886)
- bimC: located in, EXP PMID:25293534
- hpnN (Hopanoid transporter HpnN): located in, ISS

4-hydroxyproline epimerase activity (molecular function, GO:0047580)
- BTH_II2067 (4-hydroxyproline 2-epimerase): enables, IDA PMID:24980702

Arp2/3 complex binding (molecular function, GO:0071933)
- bimA: enables, IDA PMID:20693329

actin monomer binding (molecular function, GO:0003785)
- bimA: enables, IDA PMID:20693329

arylformamidase activity (molecular function, GO:0004061)
- kynB: enables, ISS

glycerol kinase activity (molecular function, GO:0004370)
- glpK: enables, ISS

homoserine O-succinyltransferase activity (molecular function, GO:0008899)
- metXS (Homoserine O-succinyltransferase): enables, EXP PMID:28581482

protein binding (molecular function, GO:0005515)
- BTH_II0824 (Type III secretion system protein BsaK): enables, IPI with UniProtKB:Q9QUK4 PMID:21918512

protein histidine kinase activity (molecular function, GO:0004673)
- atsR (Sensor histidine kinase AtsR): enables, ISS

transaldolase activity (molecular function, GO:0004801)
- tal (Transaldolase): enables, ISS

Organism: Burkholderia thailandensis E264
